Organism: Homo sapiens
Source: Harmonizome dataset NURSA Protein Complexes
Set type: protein complex
Association: protein-protein complex associations by identification of protein in complex recovered using IP-MS
Measurement: protein complex by immuno-precipitation followed by mass spectrometry

Genes (361):
ACLY, ACTB, ACTC1, ACTL6A, AHCY, ALDH6A1, ALDOA, ALYREF, ANLN, ANXA1, ANXA2, ANXA5, AP1M1, APEX1, API5, ARFGAP3, ARHGEF2, ARID2, CALML5, CALR, CCAR1, CCAR2, CCDC62, CCT2, CCT3,
CCT5, CCT7, CCT8, CDT1, CEP170, CFL1, CLASP1, CLINT1, COPZ1, CORO1C, CRBN, CRTC2, CSRP1, CTNND1, CUL4B, CYFIP1, DAZAP1, DCD, DCTN2, DDB1, DDX17, DDX23, DDX39A, DDX3X, DDX46,
DDX5, DDX52, DEAF1, DHX15, DIDO1, DLST, DSG1, DSP, DYNC1H1, EEF1A1, EEF1A2, EEF1B2P3, EEF1D, EEF1E1, EEF1G, EFTUD2, EIF2S1, EIF2S2, EIF2S3, EIF3M, EIF4A2, EIF4A3, EIF4H, EIF5, EIF5B,
EMSY, ENO1, ENO3, EPPK1, EPRS1, EXOSC6, FASN, FIP1L1, FIS1, FLG2, FLNA, FNBP4, FTH1, FUS, GAPDH, GATAD2A, GDI2, GPI, GTF2H4, GTF2I, GTF3C2, GTF3C4, GTSE1, H1-1, H1-10,
H1-3, H2AC8, H2BC10, HCFC1, HDAC5, HDGF, HEATR1, HMGA1, HNRNPA0, HNRNPA1, HNRNPA2B1, HNRNPA3, HNRNPAB, HNRNPD, HNRNPF, HNRNPH1, HNRNPH2, HNRNPH3, HNRNPK, HNRNPM, HNRNPR, HNRNPU, HSP90AA1, HSP90AB1, HSP90B1,
HSPA1B, HSPA1L, HSPA4, HSPA5, HSPA8, HSPB1, IARS1, IQGAP1, KARS1, KGD4, KHSRP, KIF2C, KLF16, KPNA2, KPNB1, LARP7, LAS1L, LDHA, LDHB, LMNA, MAD1L1, MAD2L1, MAGED2, MAN2A1, MAP4,
MARS1, MAT2A, MATR3, MCM2, MCM7, MDC1, MED30, MKI67, MOCOS, MSH2, MSH6, MTHFD1, MTPN, MXRA5, MYBPC2, NAP1L1, NCOR1, NOLC1, NONO, NPM1, NTPCR, NUCLEOLIN, NUDC, NUMA1, NUP153,
NUP214, NUP88, OGDH, OGDHL, PACS1, PAICS, PARP1, PAXIP1, PCBP1, PCBP2, PDCD6IP, PDIA6, PEBP1, PFKP, PGK1, PHF8, PHGDH, PIAS2, PKM, PLIN3, PLOD3, PNO1, POLR1A, POLR1E, POLR1G,
POLR2E, POU2F1, PPIA, PPIB, PPP2CA, PRDX1, PRDX2, PRDX6, PRKDC, PRPF19, PRPF6, PRPF8, PSIP1, PSMA1, PSMA3, PSMA6, PSMA7, PSMB1, PSMB3, PSMB4, PSMB5, PSMC5, PSMC6, PSMD11, PSMD12,
PSMD13, PSMD2, PSMD4, PTBP1, PTGES3, PTPRS, RAB10, RAB14, RACGAP1, RAD21, RAD50, RALGAPA1, RALGAPB, RAN, RANBP2, RAVER1, RBM25, RBM39, RCC1, RCOR1, RFC1, RFC2, RFC3, RFC4, RFX5,
RFXANK, RFXAP, RIF1, RIPK2, RPA2, RPL10A, RPL11, RPL13, RPL13A, RPL14, RPL17P39, RPL18, RPL29, RPL31, RPL6, RPL7A, RPL9, RPLP0, RPLP1, RPRD2, RPS13, RPS19, RPS2, RPS24, RPS27A,
RPS6, RPS8, RUVBL1, RUVBL2, SCAF4, SCYL2, SEC16A, SEPTIN9, SERPINB1, SET, SF3B1, SF3B2, SF3B3, SFPQ, SIN3A, SMARCC2, SMC1A, SMC3, SNRNP200, SNRPB2, SNRPD2, SNRPD3, SNRPF, SOD1, SP1,
SPTAN1, SPTBN1, SRP14, SRSF7, SSB, ST13, SYDE1, SYMPK, SYNCRIP, TAF10, TAF1B, TAF6, TAGLN2, TANC2, TARDBP, TARS1, TBL3, TCOF1, TCP1, TKT, TOP2A, TOP2B, TP53BP1, TPI1, TPM4,
TPR, TPX2, TRIM28, TRRAP, TUBA1B, TUBA3E, TUBAL3, TUBB, TUBB3, TUBB4B, TUBG2, TUBGCP3, TXN, U2AF1, UBA1, UBN2, UBR5, USP39, VARS1, VCL, VCP, VIM, WDR36, WDR5, WEE1,
XPO1, XPOT, XRCC6, YBX1, YWHAB, YWHAE, YWHAG, YWHAQ, YWHAZ, ZBED4, ZBTB3

Gene set: BL2995 (CRTC2)
